Organism: Rattus norvegicus
Source: miEAA, Cellular miRNAome Highly expressed mature

microRNAs (3):
- rno-miR-148a-3p
- rno-miR-21-5p
- rno-miR-92a-3p

microRNA set: Highly expressed in Embryonic stem cell H1
